Organism: Pseudomonas aeruginosa PAO1
Source: Gene Ontology annotations
Aspect: molecular function
Evidence codes: IBA biological aspect of ancestor; IEA electronic annotation

Genes annotated directly (1):
- glnS: enables, IEA; IBA

GO term: glutamine-tRNA ligase activity
Catalysis of the reaction: ATP + L-glutamine + tRNA(Gln) = AMP + diphosphate + L-glutaminyl-tRNA(Gln).
Identifier: GO:0004819
Synonyms: glutaminyl-tRNA synthetase activity
Parent terms: is a aminoacyl-tRNA ligase activity
